Organism: Homo sapiens
Source: Harmonizome dataset DisGeNET Gene-Disease Associations
Set type: disease
Association: gene-disease associations curated from genetic association studies
Measurement: genetic association by data aggregation from genome-wide association and other genetic association studies

Genes (15):
- CHD7 (chromodomain helicase DNA binding protein 7)
- GH1 (growth hormone 1)
- GHSR (growth hormone secretagogue receptor)
- GNRHR (gonadotropin releasing hormone receptor)
- GSS (glutathione synthetase)
- IGSF1 (immunoglobulin superfamily member 1)
- IGSF10 (immunoglobulin superfamily member 10)
- IL17RD (interleukin 17 receptor D)
- LEP (leptin)
- LEPR (leptin receptor)
- LIN28B (lin-28 RNA binding posttranscriptional regulator B)
- SEMA3A (semaphorin 3A)
- SPRY4 (sprouty RTK signaling antagonist 4)
- TACR3 (tachykinin receptor 3)
- WDR11 (WD repeat domain 11)

Set: Constitutional Delay Of Growth And Puberty
Link: https://www.disgenet.org/browser/0/1/0/C0342538
